GO term: positive regulation of immune response
Species: Macaca mulatta
Database: Gene Ontology annotations
Description: Any process that activates or increases the frequency, rate or extent of the immune response, the immunological reaction of an organism to an immunogenic stimulus.
Identifier: GO:0050778
Synonyms: up regulation of immune response; up-regulation of immune response; upregulation of immune response
Parent terms: is a positive regulation of immune system process; is a positive regulation of response to stimulus; is a regulation of immune response
Regulates: positively regulates immune response
Child terms with annotated genes: activation of immune response (300); positive regulation of adaptive immune response (97); positive regulation of type 2 immune response (10); positive regulation of immune response to tumor cell (14); positive regulation of inflammatory response to antigenic stimulus (6); positive regulation of humoral immune response (13); positive regulation of mast cell activation involved in immune response (1); positive regulation of eosinophil degranulation (1); positive regulation of neutrophil degranulation (3); positive regulation of memory T cell differentiation (4); positive regulation of innate immune response (249); positive regulation of T-helper cell differentiation (12); positive regulation of antigen receptor-mediated signaling pathway (21); positive regulation of Fc receptor mediated stimulatory signaling pathway (3); positive regulation of plasma cell differentiation (2); positive regulation of T cell activation via T cell receptor contact with antigen bound to MHC molecule on antigen presenting cell (2)
Aspect: biological process
Further genes annotated only to more specific terms: 512
Evidence codes: IBA biological aspect of ancestor; IEA electronic annotation

Genes annotated directly: involved in, IEA (10):
- CD86 (CD86 molecule)
- FADD (Fas associated via death domain)
- IFNL1 (interferon lambda 1)
- IFNL3
- LOC100427967 (galectin-9)
- LOC106993942 (galectin-9B)
- LOC106994757 (interferon lambda-4)
- LOC696117 (interferon lambda-3)
- NLRP10 (NLR family pyrin domain containing 10)
- PTPRJ (protein tyrosine phosphatase receptor type J)

Genes annotated directly: involved in, IBA (14):
- A0A5F8AH81
- A0A5F8AMA2
- A0A5F8ASX1
- B2M (beta-2-microglobulin)
- F7DKI0
- IL15 (interleukin 15)
- LOC114670534 (immunoglobulin lambda-like polypeptide 1)
- MAMU-DMA (major histocompatibility complex, class II, DM alpha)
- MAMU-DOA (major histocompatibility complex, class II, DO alpha)
- MAMU-DPA (major histocompatibility complex, class II, DP alpha)
- Mamu-DPA1
- MAMU-DRA (major histocompatibility complex, class II, DR alpha)
- MAMU-DRB1 (MHC class II antigen, Mamu-DRB1)
- RSAD2 (radical S-adenosyl methionine domain containing 2)
